Gene list: germinoma
Species: Homo sapiens
Database: Harmonizome dataset HPO Gene-Disease Associations
Description: A germ cell cancer that lacks histologic differentiation. It usually refers to a tumor in the brain. (Human Disease Ontology, DOID_3304)
Link: http://compbio.charite.de/hpoweb/showterm?id=HP:0100620
Set type: phenotype
Association: gene-phenotype associations by mapping disease genes to disease phenotypes
Measurement: association by data aggregation

Genes (7):
AKT1, CDH1, CTNNB1, H19, MAP3K1, PIK3CA, PRKN
